Set: NCI-H650
Species: Homo sapiens
Database: Harmonizome dataset Klijn et al., Nat. Biotechnol., 2015 Cell Line Gene Mutation Profiles
Description: disease: bronchioalveolar carci- noma; non-small cell lung cancer (lung primary) (Cell Line Ontology, CLO_0008101)
Set type: cell line
Association: gene-cell line associations by mutation of gene in cell line
Measurement: single nucleotide polymorphism by microarray

Genes (660):
ZFPM1 PCDHB5 DSE ZNF451 VWA5A RARS2 ZNF865 CASP3 DLL3 RETREG1 MYO5A EAF2 ZNF32 ROBO1 ABCA2 PLXNA3 UTP15 PRDM15 PRICKLE1 DSTYK INPP5J YTHDF2 MELK RAB11FIP5 BPNT2
ATP13A1 MED12 RPS6KA4 LAMA2 TSPAN3 IRF2BP2 COL4A5 EID3 REXO1 NSD1 SART3 RADIL SETD1A ARHGAP21 UBN1 ZNF668 SF3B1 FAN1 ZNF407 OR8G2P NUP155 SNX11 FANCM ST7 RAB4B
DDX59 UGGT2 NOLC1 DOK3 ITGA7 ZNF649 SLC20A2 SOCS1 LIFR CHPT1 TWNK STRIP2 ZSCAN23 KCNJ14 PCNT SMIM7 BCLAF1 PLCB4 CCDC71L CCDC14 NIN RNF139 GLTP LAMC3 PAX9
ZNF641 TRAF5 HEATR1 SATB2 BAIAP2 SHMT2 CLGN CMTR1 ASTN1 BIRC2 TOMM70 BIVM-ERCC5 CIT SALL4 JMJD7-PLA2G4B ELOA MAGEB2 NOXO1 ACTR5 RBBP7 SCAF11 CASP7 TRIP12 FAAP20 ABCD1
PTCH1 TMEM127 NEURL1B OSBPL5 ZNF717 MGAT5 FKBP3 APC ERAL1 BNC2 TTN RASA3 KCNH3 GPATCH8 ADAMTS18 TEAD1 HTATSF1 PTPRU TEKTIP1 ZNF629 HCFC1 SNX14 ZSCAN31 ITGAE ZNF33A
PCDHGB5 CDCA5 SPMIP4 TCN2 TRAPPC9 SMAP1 ATG14 OSBPL6 CCDC15 PRXL2A SOCS6 PCDHAC2 LIG1 PIAS1 FAM114A2 KDM5A FRYL PARD3 ADAM15 LAMB1 CELF5 VCAN NKAP COL16A1 KANSL2
EEF2 TAFAZZIN KRAS POLE CRISPLD1 SMAD6 DGKZ SLC12A4 KLF3 SAP18 NELL2 TMEM201 GLIS2 TAOK2 PLEKHM3 SPOCD1 SRF PBX1 TRAK1 AK9 DENND3 BLTP1 BLTP3A LRRC24 RAB11A
RNF126 TSC22D1 CEP350 UBN2 RBM33 ABHD14B NBAS IRS1 TERF2 LRRC1 MFF TRIM21 PCDHGB4 OTULIN C19orf33 MICU2 CAND1 GPRIN1 SPTBN5 PPIP5K1 RECQL5 ANKRD17 CRACR2A LEMD2 RBM17
ARHGAP42 MBNL2 ARHGAP32 KCNC4 ABR PRR14L OTX1 ELOVL1 HELLS PTDSS1 BRD8 ATXN2 NBEAL1 ZMIZ1 USP43 NRIP2 PRRC2C FRMD6 MAP4K3 JADE3 LARS2 PIGN ARFIP1 GOPC NR1D1
PHAF1 SYCE1L EEFSEC COL5A1 PKN2 RNF19B ZFP64 UTP14C ZNF219 DDA1 PNKP DDI2 IRX3 VAT1L PEMT TUFT1 AAR2 MVD TOP2B MIB2 THRA ZFP62 WDFY1 PTPN4 ZSCAN12
NAF1 KCNJ5-AS1 GRAMD4 ESF1 SMG1 AMOT RTN1 MLH3 CCAR1 ARL4D LANCL2 GPCPD1 OXCT1 SPTLC2 PCNX3 ELF4 ARHGAP31 DDX60 MYPOP RP9 SLC43A3 LAMA3 ARMH3 KCNK5 SNAP47
WDHD1 RBM25 TBK1 BEND6 BIVM STAMBPL1 KMT2C PDS5A HSD3B7 ACSL1 MAPK8IP3 TRMT2A MAP3K5 JUNB TYW3 ADAMTS16 CHFR MECP2 NAA16 SCAF8 TSNARE1 EIF5B ANXA2 CHST10 PKD1
SETX FAM171B KCNMA1 TAF1B ATG2A MINPP1 GPR180 SLAIN1 KRT10-AS1 DTX4 SP1 HAUS5 FAM193B XRN1 DDIAS NAV3 FARP1 SLC30A1 ALG10B STRADA DNAJC1 GAR1 MCMBP HMGXB3 ATXN1L
HEG1 LAMC2 PPP4R3A DHRS2 ZNF329 ABL2 OGDHL SACK1H COMMD1 RNF170 PPARD EPHA7 AGO2 ARHGAP19 SON POMGNT2 DYNLT3 PPM1A TOPORS KIF23 PCNX2 ISOC2 CTSV AMOTL1 LNPK
FGFBP3 NT5DC3 ANKRD26 ZNF778 ARHGEF17 EXOSC8 LTBP4 AKNA DAGLA JAG2 SUCLG1 ICE1 MOXD1 PDGFRB RUSC1 CRYBG3 MSANTD2 PCSK4 PPP3CB LIMK1 R3HDM4 MTOR QKI TXNDC11 ELFN1
MPP2 PLA2G4A ZNF638 MBTD1 RSBN1L METTL26 ZNF707 ANXA7 ZFHX4 NBR1 ZBTB24 GJA3 PRRG1 AAK1 EP400 CCDC50 BCORL1 TIMM29 MEF2D PRSS12 CASP9 ALG13 TBC1D23 MSH6 ERCC2
PIK3CG NCAPG2 HNRNPDL MCAT C7orf25 MOGS GANAB TXNRD3 CCM2 COL6A2 ERI3 PER2 PLXND1 DUS3L CLMN PFKM SLC25A13 GPLD1 SEMA3A ARAP3 TTLL4 GBF1 CRK URB2 ARMCX2
RAC2 PHF6 FLNB UBTF FRS3 PITPNM2 VPS51 NAXD USO1 ALAD UBR7 SF3B3 MED23 MOV10 ABHD3 CYP26B1 LRRC8A SCG2 NR4A1 AUTS2 MRPL38 USP31 PHKA2 SLC7A2 KDM5B
LRRK2 KIFC3 CRIM1 SLC26A2 TNPO2 MARCO SPR ARVCF GXYLT1 NLGN3 CCNT2 NBN AGFG2 PLCB3 TICRR EML6 HERC2 DNAJA2 FKBP10 SDHAF4 FZD4 FGF12 AP1G2 SLC60A2 ITGA4
RNF130 SLC27A4 BLTP3B CHMP1A POU6F2 SIPA1L3 PAF1 NELFCD MOB3A SYNCRIP ARL5C COPB1 ATG16L2 KIAA1549 HJURP FAF1 ME1 NKX3-2 PSMB10 CAST USP15 NCOR2 TEAD3 MPG TPCN1
ZNF462 USP19 INTS7 ENAH LIG4 ZEB2 EMC2 SCRIB PIGO CHSY3 CCDC146 PSME4 OXR1 DIP2A FOXJ3 CEP164 EGLN1 EDC4 RAB33B PLA2G4B HDAC9 ILK NCOA7 LRRC8C IGF2R
CUBN CNPY3 ERO1B ZBTB47 FXR1 HHAT FNTB TIGD6 PSMA1 USP32 RCAN3 ORC3 CREB3 DOCK10 CDT1 HES1 ZNF326 SHROOM3 ATOSB PTGS2 RNF213 SPC25 SLC1A3 PLEKHG4 COL15A1
CEL SAFB2 TDRD3 POLQ PWWP2A KIF3A GAA TGFB1 ATG4A PHYKPL CTTN SENP5 METTL25 PITPNB CHD2 SNX32 XPR1 DBF4 ZCCHC2 PDSS1 TNFRSF11A ZCCHC24 ALDH4A1 RAVER2 RHBDD3
DCDC1 CARS1 PELI3 C3 COX18 PCMTD2 DIAPH3 PRPF8 FIGNL1 ABCA7 KRT80 CLTCL1 PIKFYVE MYO9B ARNT BCL7B HELZ2 STXBP5 ZC3H13 RP1L1 ZBED10P ETV6 PTPN13 ASPM SLC2A6
RBM19 ALG5 GLOD4 ZNF283 WRN SIK3 DIDO1 UBE4A MSX1 FBRSL1 ZNF518B SCAI KLF12 POLDIP2 RPN2 WDR33 RUNX2 BMS1 LMTK3 BAG4 CEP250 ADARB2 HECTD4 VPS13B LRIG3
MICAL3 THOC1 GAB1 SLC49A4 FAT1 ZNF292 LMO7 CWC15 CAPN10 CCDC88B VCPIP1 ARF3 PCTP TPGS1 GCAT DENND11 RFC1 PTPA MAP2K7 POU2F2 KIF3C DUSP4 MEGF8 TRPM6 AGAP1
TLK2 LRCH1 STAG3L4 CREBBP TP53 ASXL1 ZC3H14 RNF168 SMARCA4 ZNF573
